Drug targets in DrugBank (Homo sapiens), drug, status and target genes

8-(2,5-Dimethoxy-Benzyl)-2-Fluoro-9h-Purin-6-Ylamine (experimental): HSP90AA1
8-(2-Chloro-3,4,5-Trimethoxy-Benzyl)-2-Fluoro-9-Pent-4-Ylnyl-9h-Purin-6-Ylamine (experimental): HSP90AA1
8-(2-Chloro-3,4,5-Trimethoxy-Benzyl)-9-Pent-4-Ylnyl-9h-Purin-6-Ylamine (experimental): HSP90AA1
8-BENZO[1,3]DIOXOL-,5-YLMETHYL-9-BUTYL-9H- (experimental): HSP90AA1
8-Benzo[1,3]Dioxol-,5-Ylmethyl-9-Butyl-2-Fluoro-9h-Purin-6-Ylamine (experimental): HSP90AA1
9-Butyl-8-(2,5-Dimethoxy-Benzyl)-2-Fluoro-9h-Purin-6-Ylamine (experimental): HSP90AA1
9-Butyl-8-(2,5-Dimethoxy-Benzyl)-9h-Purin-6-Ylamine (experimental): HSP90AA1
9-Butyl-8-(2-Chloro-3,4,5-Trimethoxy-Benzyl)-9h-Purin-6-Ylamine (experimental): HSP90AA1
9-Butyl-8-(3-Methoxybenzyl)-9h-Purin-6-Amine (experimental): HSP90AA1
9-Butyl-8-(4-Methoxybenzyl)-9h-Purin-6-Amine (experimental): HSP90AA1
Alvespimycin (status not stated): HSP90AA1
BIIB021 (status not stated): HSP90AA1
IPI-493 (status not stated): HSP90AA1
N-(4-ACETYLPHENYL)-5-(5-CHLORO-2,4-DIHYDROXYPHENYL)-1H-PYRAZOLE-4-CARBOXAMIDE (experimental): HSP90AA1
N-[(2-AMINO-6-METHYLPYRIMIDIN-4-YL)METHYL]-3-{[(E)-(2-OXODIHYDROFURAN-3(2H)-YLIDENE)METHYL]AMINO}BENZENESULFONAMIDE (experimental): HSP90AA1
N-[4-(AMINOSULFONYL)BENZYL]-5-(5-CHLORO-2,4-DIHYDROXYPHENYL)-1H-PYRAZOLE-4-CARBOXAMIDE (experimental): HSP90AA1
Onalespib (status not stated): HSP90AA1
Rifabutin (approved): HSP90AA1, HSP90B1
SNX-2112 (status not stated): HSP90AA1
(5E)-12-CHLORO-13,15-DIHYDROXY-4,7,8,9-TETRAHYDRO-2-BENZOXACYCLOTRIDECINE-1,10(3H,11H)-DIONE (experimental): HSP90AB1
(5E)-14-CHLORO-15,17-DIHYDROXY-4,7,8,9,10,11-HEXAHYDRO-2-BENZOXACYCLOPENTADECINE-1,12(3H,13H)-DIONE (experimental): HSP90AB1
(5Z)-12-CHLORO-13,15-DIHYDROXY-4,7,8,9-TETRAHYDRO-2-BENZOXACYCLOTRIDECINE-1,10(3H,11H)-DIONE (experimental): HSP90AB1
(5Z)-13-CHLORO-14,16-DIHYDROXY-3,4,7,8,9,10-HEXAHYDRO-1H-2-BENZOXACYCLOTETRADECINE-1,11(12H)-DIONE (experimental): HSP90AB1
2-(3-AMINO-2,5,6-TRIMETHOXYPHENYL)ETHYL 5-CHLORO-2,4-DIHYDROXYBENZOATE (experimental): HSP90AB1, HSP90B1
4-{4-[4-(3-AMINOPROPOXY)PHENYL]-1H-PYRAZOL-5-YL}-6-CHLOROBENZENE-1,3-DIOL (experimental): HSP90AB1
8-(6-BROMO-BENZO[1,3]DIOXOL-5-YLSULFANYL)-9-(3-ISOPROPYLAMINO-PROPYL)-ADENINE (experimental): HSP90AB1, HSP90AA1
9-Butyl-8-(3,4,5-Trimethoxybenzyl)-9h-Purin-6-Amine (experimental): HSP90AB1, HSP90AA1
CCT-018159 (experimental): HSP90AB1, HSP90AA1
Geldanamycin (experimental): HSP90AB1, HSP90AA1, HSP90B1
METHYL 3-CHLORO-2-{3-[(2,5-DIHYDROXY-4-METHOXYPHENYL)AMINO]-3-OXOPROPYL}-4,6-DIHYDROXYBENZOATE (experimental): HSP90AB1, HSP90B1
Radicicol (experimental): HSP90AB1, PDK3, DLAT, HSP90AA1, HSP90B1
SNX-5422 (status not stated): HSP90AB1, HSP90AA1
TAS-116 (status not stated): HSP90AB1
Tanespimycin (status not stated): HSP90AB1, HSP90AA1
Zelavespib (status not stated): HSP90AB1
2-Chlorodideoxyadenosine (experimental): HSP90B1
Diglyme (experimental): HSP90B1
N-Ethyl-5'-Carboxamido Adenosine (experimental): HSP90B1
Iroxanadine (status not stated): HSPA1B, HSPA1A
Minnelide (status not stated): HSPA1B, HSPA1A
